positive regulation of vascular smooth muscle cell differentiation
Homo sapiens, miEAA, miRPathDB GO Biological process mature

microRNAs (3):
- hsa-miR-548as-3p
- hsa-miR-5591-3p
- hsa-miR-9-5p
